Carcinoma, Hepatocellular_Hepatic Tissue_GSE4612
Homo sapiens, Harmonizome dataset GEO Signatures of Differentially Expressed Genes for Diseases

Study: GSE4612
Link: http://www.ncbi.nlm.nih.gov/geo/query/acc.cgi?acc=GSE4612
Set type: disease perturbation
Association: gene-disease associations by differential expression of gene following disease perturbation
Measurement: gene expression by microarray

Increased expression (300):
LGALS1, TAX1BP3, TGFBI, CYB5R4, TAGLN2, TMEM62, PGAM1, SIRPA, CFL1, LITAF, WWTR1, APOC2, HACD2, TRIP6, YWHAE, PYGB, CHDH, C11orf86, SDCBP, CRTAP, CDCA5, RFWD3, BANF1, CHMP5, TMEM176A,
BIRC5, CSTB, PROS1, TOR1B, PRKAR1A, SAP18, GNAI2, ETS2, COL4A2, DCN, REEP5, SLPI, SMPD3, ATXN10, MFGE8, BGN, YWHAH, F2R, SNTA1, RPN2, CCND1, SLC35F5, APRT, RAB1A, SFXN1,
SH3BGRL3, NAPA, PABPC1, MGAT4B, SHFL, PRNP, RTN4, CSF1R, TMED10, ANLN, ITGB5, CARD10, YWHAZ, SLC48A1, SDHAF4, GDAP2, TGM2, TMEM176B, BSG, NUDT16L1, ELOVL1, CTSV, EPC1, NUP210, CDK5RAP3,
C1QB, CTSZ, GSTK1, TOR2A, DAB1, ABHD16A, GSS, LAPTM5, TM6SF2, TMEM150A, PCYOX1, DDB1, PTGR1, LYPLAL1, CYFIP1, CIAO2A, LGALS3, RBBP7, SELENOF, CLIC1, FRRS1, OGDH, MAPK3, BICC1, CDH1,
AMMECR1L, SPTSSA, RARRES2, PRKAB1, TINAG, EDEM2, SGCE, MYADM, DSTN, MYH9, SMPDL3A, FAM20C, CLTA, HPRT1, VIM, BTG2, DEGS1, TUBGCP4, NID1, KRT8, RAB11A, PLD4, ADCY6, RNPEPL1, PLD3,
SCAMP3, CTSB, TIMP1, ITGA6, CYB561, CDC42SE1, MVP, CRYZ, ANTXR2, CRIM1, RHOC, RRM2, ALDH3A2, DPP7, COL3A1, ASRGL1, SCPEP1, CLTB, KRT18, MRPL12, GOLM1, FMO5, TTC3, HTATIP2, RAB7A,
HLA-DQA1, LAMTOR3, TPI1, SH3GLB1, KLF3, SRI, PALMD, TMEM208, SCD, KDM3B, IGFBP7, CST3, VPS35L, IQSEC1, LYZ, GAS6, TM4SF4, NCLN, RRAS2, ACTR6, RSU1, SRSF6, ITIH5, CSRP2, MARCKSL1,
ATP6V1A, HSBP1, ANXA1, FKBP1A, PFN1, MAN2C1, STX4, ABCB1, DDR1, PEPD, CCT2, GTF2E2, OCLN, NAP1L1, C19orf25, RGS10, ERMP1, PLAC8, RAB22A, LPGAT1, LRG1, MORF4L2, SLC25A5, IL17RB, LOXL1,
KEAP1, TRIO, TMEM98, EPHX1, CAPNS1, MAT2A, CD68, TYROBP, NAA38, PLEKHA1, MXRA8, NECAP2, HS6ST1, RPL12, CHD1L, H2AZ1, RNF145, SLC43A3, VNN1, ITM2C, TMEM140, REXO2, MRPL49, APAF1, IDH2,
FCGR2B, UAP1L1, EGLN2, GATAD2A, EID1, MED10, MPRIP, TOMM40L, ACTN4, NECTIN2, LAPTM4B, SCAND1, CCNG1, ADAMDEC1, RUVBL1, CP, CD47, VOPP1, CCNI, ARPC3, RELA, PSMB5, ANXA5, RHBDF1, SF3B2,
MAD2L2, POLR2L, SAT1, COL4A1, SHISA5, WTAP, ATP6V0B, PPA1, PCOLCE, LTBR, CLTC, TALDO1, STAT6, CNIH4, ANAPC2, FSTL1, MCL1, RRAS, PARP16, MMP2, LPL, LUM, TMEM50B, CDS2, PAK1,
COL1A2, DENND5A, PSMB2, NPC2, TNFAIP1, SPARC, CLEC7A, RRM1, STX2, SPRYD7, CTSE, BASP1, GTPBP2, OSTF1, COL4A5, ENTPD2, GPX4, FLOT1, LY6D, CTTN, TUFT1, AKR1B10, PCYT2, BTG1, S100A10

Decreased expression (300):
ACAT1, EMC6, JTB, ARL6IP4, ECI2, CSPG5, CBFA2T3, SLC17A2, SARS1, TM7SF2, RCL1, HEBP1, MINDY1, HSD11B1, PSMB1, ECSIT, ABCB4, MMD, FARS2, CES1, CLPP, FGF1, MTIF2, HIBADH, GINM1,
NDUFA9, HMGCS2, HAO1, VPS37A, ECM1, GPS1, HADHB, CUTC, ARPC5L, SLC22A1, PSMC2, VAMP2, PIM1, ABCD3, DENND4C, XAB2, SENP3, PEX6, ACADSB, COQ5, TPST1, MYO9A, SLC25A33, ZC3H11A, NFU1,
FADS1, UPF2, SDC2, PDCD2L, PDCD4, MRPL28, ACSL1, HNRNPK, RNF187, GLYAT, CDV3, GLO1, SET, ARL2, ANKRD26, MRPS24, EPHX2, TOMM34, TOMM70, RPS14, NIPSNAP1, SCRN3, ATP5PO, NIT2, ALDH6A1,
TMEM63B, PDCD5, SOD2, TMEM183A, NRP1, MRPS21, GCDH, ACADS, NDUFB3, ACADVL, MGLL, CSNK2A2, GUK1, SEC14L4, PSMA5, PSMA3, MAIP1, ZFAND2B, PHKG2, DDRGK1, LECT2, KIAA2013, SDHB, SUCLA2, SLC25A45,
SLC6A12, RETSAT, TSPAN31, SLC10A1, NR1I3, OAZ1, QDPR, UGT2B17, BPNT2, IK, PSMD6, UPB1, SLC27A2, UGT2A3, ITIH4, RWDD4, SCP2, CLCN4, YTHDC1, GALT, TBCEL, CHCHD1, ACSM1, TP53INP2, CSRP3,
NDRG2, UBR4, PON1, UGT3A1, PSMD9, METTL22, SEC16A, IDH1, FLAD1, PARN, ALDH9A1, WFS1, AFM, PPCS, C8G, PROZ, CLDN14, CYP4F3, PSMB4, DNASE2, ELOVL2, HADHA, SS18L2, TLE1, CRP,
RSL1D1, CPPED1, PGRMC1, DPYD, EIF2S3, BSCL2, ALDOA, PIPOX, USP10, IL13RA2, AMACR, ODC1, LSM7, BCCIP, LRPPRC, NDUFA6, BAG6, FETUB, EHD3, RPL26, ENPEP, RPL35A, PLEKHB1, KMT5C, TRIM41,
CYP7B1, GPN1, SLC31A1, UTP3, PCSK4, ZFP91, IGF1, ESRP2, DERA, GSK3B, PSMD1, FAHD1, PRLR, MACROD1, MRPL17, BFAR, DNPEP, LIFR, SLC35B2, MRPL4, NUP88, FAM133B, POLR2I, MARCHF6, CLDND1,
FAH, SLC22A23, SRP68, DCXR, HNRNPUL2, PAICS, WDR45, MRPL39, CHCHD7, NCOR2, MIX23, FGFR2, MRPS18B, DNAJC11, IFNAR1, PAM16, SLC22A7, SMAD4, GRHPR, NDUFB5, MMADHC, USE1, VAMP7, RPL36AL, AGMAT,
ZDHHC6, LLPH, TAF10, FMC1, EIF2B4, INCA1, PM20D1, C2orf72, CPSF4, TULP4, DERL2, KLHL22, NDUFB10, SLC27A5, PXMP2, PCBD2, KLK6, DECR1, SAMD8, ABHD6, ASGR1, RETREG1, PPAT, GBF1, KLKB1,
CYP1A2, SDR42E1, LYPLA1, RARS1, IVD, WWC1, SMARCD2, CFAP68, C9orf85, CFAP298, IPPK, PLBD1, DUSP2, MIGA2, ST6GALNAC6, EEF1B2, F10, CDO1, LIAS, MRPL13, PPM1G, TEX12, RPS8, HSD17B10, FAM114A2,
CCT4, FAM162A, SLC38A2, MPO, HDGF, UBE2L3, UBE2F, TFR2, GSTA3, NPEPL1, PPDPF, CMBL, RPL5, ZW10, ANKRD28, MCRIP2, ZSCAN21, FERMT2, TMX1, CMAS, GHR, CCT6A, UBE2J1, MYORG, HSD17B4
